Organism: Homo sapiens
Source: Alliance of Genome Resources disease annotations
Evidence codes: IAGP association of genotype and phenotype; IEA electronic annotation; IEP expression pattern

Associated genes (2):
- IGFBP3 (insulin like growth factor binding protein 3): marker, IEP PMID:16703326
- OTC (ornithine transcarbamylase): implicated via orthology, IEA based on ARG3 (Sce), Otc (Mmu), Otc (Rno) | implicated, IAGP PMID:11793468; IAGP PMID:8956038; IAGP

Disease: ornithine carbamoyltransferase deficiency
An urea cycle disorder that involves a mutated and ineffective form of the enzyme ornithine transcarbamylase.
Identifier: DOID:9271
Synonyms: deficiency disease, ornithine carbamoyltransferase; deficiency of citrulline phosphorylase; Ornithine Transcarbamylase Deficiencies; Ornithine Transcarbamylase Deficiency; Ornithine Transcarbamylase Deficiency Disease; ORNITHINE TRANSCARBAMYLASE DEFICIENCY, HYPERAMMONEMIA DUE TO
Parent terms: is a X-linked monogenic disease; is a Hyperammonemia; is a urea cycle disorder
